microRNA set: hsa-mir-6723
Species: Homo sapiens
Database: miEAA, NPInter mature

microRNAs (13):
hsa-miR-185-3p, hsa-miR-21-3p, hsa-miR-3184-3p, hsa-miR-340-5p, hsa-miR-370-3p, hsa-miR-410-3p, hsa-miR-423-5p, hsa-miR-4306, hsa-miR-4644, hsa-miR-590-3p, hsa-miR-6893-3p, hsa-miR-744-3p, hsa-miR-877-3p
